ES2 OVARY
Homo sapiens, Enrichr library Cancer Cell Line Encyclopedia

Set type: genes highly expressed in a cancer cell line relative to other lines
Resource: https://portals.broadinstitute.org/ccle/home

Genes (87):
ADAMTSL1, ADGRL4, ADTRP, AOX1, ASB1, ATP2B2, C13ORF41, CACNA2D4, CAMK1G, CCDC190, CCDC70, CCKAR, CDH20, CDH5, CFAP45, CFAP54, CHRDL1, CHRNA1, COL13A1, COLEC12, CPA4, CXCL5, DAW1, DNAH11, DYNC2H1,
ECSCR, ENTPD3, ESM1, FADD, FGF5, GGT5, GRPR, H1-1, H1-5, HBBP1, HOPX, HOXD4, IHO1, IL12A, IL31RA, KCNU1, KCTD4, KLHL4, KRTAP2-2, KRTAP4-7, KRTAP4-8, KRTAP4-9, LDHC, LETM2, LOC100130938,
LOC100505498, LOC100505716, LOC100506267, LOC100507065, LOC100507568, LOC152225, LOC730755, LTO1, MC1R, MMP3, MOCS1, MOK, MPP4, NRK, NTNG1, ODAD2, PAMR1, PEAR1, PGM5-AS1, PLCZ1, PLXNA4, ROBO4, RPL10, S100G, SHISA3,
SLBP, SORCS3, STEAP1B, TBC1D23, TIE1, TMEM204, TMPRSS15, TRIM55, TSLP, VEPH1, WNK4, XIRP2
